Synthesis of bile acids and bile salts
Homo sapiens, Harmonizome dataset Reactome Pathways 2014

Link: http://www.reactome.org/PathwayBrowser/#/R-HSA-192105
Set type: pathway

Genes (27):
ABCB11, ACOT8, ACOX2, AKR1C1, AKR1C2, AKR1C3, AKR1C4, AKR1D1, AMACR, BAAT, CH25H, CYP27A1, CYP39A1, CYP46A1, CYP7A1, CYP7B1, CYP8B1, HSD17B4, HSD3B7, NCOA1, NCOA2, NR1H4, PTGIS, RXRA, SCP2,
SLC27A2, SLC27A5
